Organism: Mus musculus
Source: TFLink, small- and large-scale evidence (part 4 of 6)

Targets, continued:
Ly6g6f, Fbh1, Or52z13, Lmtk3, Bin2, Pcdhga11, Ndufv1, Pdk3, Stard7, Vwce, Sinhcaf, Fbxw17, Lpcat1, Arb2a, Slc30a9, Atp8a2, Nat8l, Ssxb10, Dmrta1, Celsr1, Gpr132, Osbpl11, Slc12a5, Stat3, Btg4,
Zfp182, Htra3, Gm13090, Larp1b, Naip1, Orai3, Micu2, Slc19a2, Jpt2, Pcdha4b, Zscan26, Ttc29, Fmn1, Hhatl, Paxip1, Hoxc10, Ttc7b, Or4k2, Syne4, Best1, Rfx4, Ubqln4, Spry2, Pag1, Pilra,
Arid3c, Gm17606, Rhpn1, Tshr, Gcc2, Bfsp2, Taf6, Trbv29, Taf10, Irak2, Spsb4, Spata31f3, Vbp1, Ogfod1, Vmn1r57, Lgals3, Smox, Or4f14b, Nup85, Vps13b, Zbtb42, Flot1, Ttll13, Gng7, Rnf186,
Esr1, Oxt, Pdcl, Dhx29, Pop1, Ireb2, Wdr59, Glcci1, St6gal1, Dis3, Hp1bp3, Atp5mc3, Amtn, Plekha4, Zfp810, Gba2, Dcun1d1, H1f4, Tank, Tctn3, Rps20, Hyal1, 4933415A04Rik, St6galnac1, Gjb5,
Gin1, Swsap1, Csk, Klhl29, Or7d10, Zfp1003, G3bp1, Trh, Nudt1, Paip1, Bag6, Sox10, Hnf1b, 4930447C04Rik, Begain, Vav1, Rnf24, Zscan2, Tas2r114, Lsg1, Stxbp2, Gm20441, Smyd2, Plekhg4, Psd3,
Gm26566, Tbc1d14, Sh3bp2, Ctsw, Hcrtr2, Btla, Mthfsl, Vmn2r79, Vash2, Acvr2b, Rhbdl2, Lct, Pir, Mug1, Osr1, Nr0b1, Arhgap27, Zfp976, Cldn16, Atp1a2, P3h1, Fmnl1, F2r, Stard13, Csn1s2a,
Timm44, Acbd5, Tlr9, Krt34, Psmc1, Med18, Pdcd6ip, Ntsr1, Pip4p1, Cfap97d1, Tnfsf11, Elane, Klhl18, Cybrd1, Tle6, Ppib, Lsm1, Thumpd1, Ccdc71l, Ifna4, Abca6, Tox3, Mcoln1, Ctsc, Cd48,
Dstyk, Sgf29, Pgc, Ddx3y, Hax1, Slc16a2, Spata2, Cxcl17, Nkain1, Zfp174, Plb1, Tmem87b, Ier5, Hsd3b6, Or11h23, Cgn, Prss1, Pcdhb14, Irak4, Ptprz1, Neb, Coxfa4l2, Khsrp, Rbm8a, Atp5po,
Rrp8, Gm20661, Amn1, Lefty1, Cyp2d34, Tasor2, Hs1bp3, P3h2, Eri2, Zfp157, Atf6b, Ammecr1, Llgl1, Sgsm2, Dolpp1, Grem2, Ppm1e, Spmip1, Slc10a5, Adad1, Myl7, Pigc, Lrch2, Rln3, Ccdc28b,
Nps, Lgals3bp, Or55b10, Art1, Hsf2, Gata3un, Cmpk1, Mtnd3, Rhoh, Ccdc112, Kiss1, Zyg11a, Pxdn, Caln1, Traj28, Tspan33, Or5d18, Gmds, Peg12, Nubp2, Dnajb11, Pigz, 2610042L04Rik, Slc35a5, Fiz1,
Tango2, Daglb, Msh5, Or6ae1, Man1c1, Pip5k1b, Gm382, Gm12888, Mef2b, Rtl3, Trav13n-4, Or4c122, Mtnd1, Zmiz1, Efemp1, Slfn4, Zbtb4, Rasgrp3, Cdc37, Cxcl2, Trim23, Odam, Aspdh, Rp2, Nomo1,
Csgalnact1, Vinac1, Aifm1, Pklr, Or51r1, Chst2, Spire1, Ccdc33, Tceanc2, Shc1, Spp1, Pkd2, Camta1, Atp5mk, Vmn1r205, Cnot1, Trav7-3, Mbtps1, Mettl13, Acer2, Or8g50, Sebox, Fgd1, Emilin1, Smpd1,
Laptm5, Lrrc24, Lrrc2, Agfg2, Or7e166, Rcor1, Prr11, Spata18, Nmrk2, Mobp, Vmn2r69, Pcdhgc4, Emp3, Svep1, Tmem182, Inhca, Ca3, Chic2, Mtcp1, Slc25a47, Slc25a54, Cdc50a, Ftsj1, Abhd2, Pigyl,
Dut, Srp14, 2900092C05Rik, Klhl12, Tyms, Mtcl3, Lratd2, Igsf8, Gimap7, Gramd1a, Efna3, Trgv4, Aldh16a1, Ppt2, Nsun6, Cacng8, Gk, Vmn1r41, Gcm1, Nrk, Csmd2, Or52s1b, Zfp275, Wdhd1, Gatb,
Xpot, Acr, Dach2, Wdr47, Lrfn2, Btk, Ccdc34, Efhb, Pabpc1, Or7e175, Nr6a1, Gzme, Wdr1, Cd53, Il17ra, Plscr4, Gdf6, Eif2b1, Maml3, Gm27029, Nkiras1, Ppih, Arl5c, Dclre1c, Pcdh18,
Lhfpl2, Rif1, H2-Q6, Cpn1, Igkv3-3, Gng11, Pthlh, Nde1, Cnksr1, Arhgef6, Ptch1, Gtf2h3, Cldn15, Hibadh, Tlr1, Raver2, Zmynd12, Ifna15, Pcdhb2, Traj12, Ggn, Hadh, Foxa3, Zfp229, Zfp60,
Cox8b, Rbm45, Psmg3, Tll1, Fam135b, Scn8a, Mcidas, Taf12, Eif2s3x, Akr1a1, Lhcgr, Atp5mc1, Gramd2b, Camsap1, Cebpg, Oacyl, Fst, Ip6k2, Bik, Rnf217, Scyl2, Tmem156, Ighv5-15, Gm12887, Dmrtc2,
Krtap6-6, Mmp7, Frs3, Agbl1, Ppp2r3d, H4c1, Tyw1, Vps29, Ccdc57, Hs3st3b1, Efnb3, Ttll7, Or52e7, Wdfy2, Gm1968, Gpc3, Sptlc3, Shisa9, Dhx32, Usp4, Slc25a12, Usp43, Cetn4, Cxcl15, Zfp790,
Rhoa, Htatip2, Prrc1, Cramp1, Dcst1, Stk25, Prr14l, Nphs2, Gzmc, Or8k22, Rapgef1, Plch2, Acss2, Pla2g10, Mob3a, Hoxb8, Ubtd1, Ajap1, Gimap4, Pelp1, Prpf4b, Sun3, Pdpr, Nudt7, Sgo1,
Flvcr2, Ccdc146, Ins2, Prss41, Fxyd1, Tubgcp5, Scart2, Fgd3, Slc27a6, Onecut3, Snap47, Or52u1, Hr, Dchs1, Chst13, Cirsr, Proser1, Degs2, Pde6d, Cdk13, Zfp799, Nicol1, Atad2b, Eif4e3, Cux1,
Trim27, CN725425, St7, Ankrd45, Zfp457, Cxcr2, Speer2, Or7e170, Mettl6, P2ry10b, Tex15, 1700064H15Rik, Abcc12, Dck, Sod2, Armcx2, Fkbp7, Irs1, Prpf3, Zfp189, Cfap126, Slc20a1, Hspa8, H2-Q4, Lgals12,
Arhgef39, Cd200r1, Cckbr, Il34, Zfp592, Qrich1, Magee2, Smg6, Znrf4, Or1j18, Fryl, Zfp462, Cd209b, Ltbp2, Tmco5a, Baiap3, Rbpms2, 4930535I16Rik, Mcl1, Wfdc11, Dnase1l1, Med13, Slc17a2, Cenpc1, Gm20521,
BC051665, Pdrg1, Esrrg, Clec2h, Rab21, Rps27a, Fancm, Kif26b, Ewsr1, Cenpq, Adgrf1, Tyr, Orai1, Snx32, A730049H05Rik, Gm38303, Morc4, Mapk11, Serpina3j, Evi5l, Zkscan2, Lce3f, Zfp879, Prss48, Sipa1l3,
Tubgcp4, Strap, Tpcn2, Ucp3, 2310061I04Rik, Upk1b, Cul4b, Cep164, Ephb6, Chfr, Akr1b10, Mrpl13, Kcnh4, Lgr6, Gbp4, Prkab1, Tmprss11g, Ro60, A830031A19Rik, Lcn2, Xrcc2, 5730507C01Rik, Slc25a43, Ap5s1, Grb14,
Gpkow, Arhgef10, Nusap1, Shank3, Rufy2, Uqcc1, Bcas1, Mrpl53, Or5w12, Apoh, Txlnb, Esrrb, Shisa2, Mmrn2, Zranb1, Wapl, Slc25a4, Sowahc, Gm21903, Nrp1, Pcdha10, Zfp970, Ints12, Gstz1, Itgb7,
Adat3, Smad1, Rabgap1, Sh2b3, Dnmt3a, Washc1, Zfp1008, Dscam, Plac8l1, Rrp12, Sf3b6, Igkv9-120, Myo18a, Pgam5, Clcnkb, Upk3a, Vash1, Adam10, Steap3, Golt1a, Ccdc22, Chrng, Ehbp1l1, Or2v1, Rpl18a,
Ttc39c, Igll1, Chn2, Ube3a, Igf2bp3, Lyz3, Olr1, Dpp8, Sowahd, Atf4, Slc25a46, Fcrl1, Lrrc34, Def6, Lypd10, Ubtd2, Ttc21b, Oc90, Ipo5, Ninj2, Stard3nl, Pi4ka, Apln, Meltf, Vps26b,
Mthfd1, Hps1, Parn, Aph1a, AU018091, Atf7, Styxl2, Ank, Zfp300, Pias4, Kat7, Krtap11-1, Ust, Gas2l2, Hnrnpr, H2ac21, Rpl22l1, Gm8797, Ap1g2, Pdgfb, Txnl1, Pcdh8, Cox7a2, Nrg1, Ndufaf5,
Pkd1l2, Kctd2, Wnt5b, Gm14444, Pfdn4, Zeb1, Ccdc59, Sval2, Vcl, Zyx, Ighv14-4, Cul1, Acat2, Plekhg6, Deaf1, Col17a1, Gm15557, Ptdss1, Or5ak24, Lamc1, Tlr7, Htatsf1, Psg27, Sgta, Mrps6,
Kcne2, Tuba1c, Smim10l2a, Ngb, Lce1i, Npy2r, Pde9a, Clca3a2, Tardbp, Rps6ka4, Sfrp4, Arhgdia, Usp51, Irgq, Mroh6, Marco, Tmem107, Krt19, Dcaf4, Tas2r104, Prtg, Krtap21-1, Golga4, Nat2, Gm28305,
Scaf1, Gatm, Cdadc1, Fxyd5, Tnnc1, Cish, Cnot6l, Adss1, Mreg, Gabra3, Gm10563, Rnf224, Rps23, Odf1, Slc26a4, Arhgap22, Trbv15, Ppp1r2, Umps, Paqr7, Kif28, Zdhhc6, Ccdc42, Tcerg1, Anxa10,
4930408O17Rik, Nlgn2, Cflar, Hip1, Scmh1, Slc33a1, Sf3b3, Cbfa2t3, Arpc4, 8030474K03Rik, H2bc22, Adrb1, Nek4, Pla1a, Anapc15-ps, D030025P21Rik, Nisch, Phlda1, Opn1mw, Igbp1b, Ltf, Acy3, Cd244a, Cxadr, Vsx2,
Ndufab1, Secisbp2, Brd3, Tmem117, Creb3, Ccdc200, Nuak1, Polr1a, Csad, Psmb7, Gtpbp2, Phxr2, Slc30a2, Kank3, Zfp521, Pak5, Lrpap1, Calcoco2, Dcun1d4, Dph2, Adk, Fam111a, Tbc1d31, Plekha3, Or8g26,
Or7e174, Ppp2r1a, Ostm1, Mapk15, Slc34a2, Dnah2, Hbp1, Trav6d-5, Ces4a, Hykk, Zfp661, Slc52a2, Or5w22, Rnf222, Nkiras2, Bnc2, Ppfia3, Sik2, Gm11149, Crym, Cep170b, Ppp2r2b, G3bp2, Usp32, Sh3bgrl3,
Mllt10, Eif2ak4, Atp5me, Cyb5d1, Ttpa, Med26, Grk6, Ero1b, Pxn, Esp38, Fezf1, Poldip3, Uvrag, Exoc5, Nr2e1, Prcp, Cyp26a1, Pla2g12a, Odad1, Ly6c2, Prkd1, Tsc22d2, Srgap1, Sh3rf1, Or7a41,
Phykpl, Mrpl11, Prl3c1, Pax6, Klk6, Map4k2, Cav3, Pdgfrb, Defb19, Sdf4, Cxcl3, Fam3c, Golt1b, Tas2r40, Tmem231, Pcgf6, Or8j3c, Srsf1, Gnptg, Smim41, Rpl18, Kmt5a, Asb2, Acot10, Elac1,
Slc12a9, Ino80d, Gm17545, Oxnad1, Scgb2b26, Chtf18, Frat2, Ppil3, Rxfp3, Agpat1, Chrd, Vmn1r170, Ccdc159, Carmil1, Mrps5, Ptch2, 6430548M08Rik, Unc13d, Dnttip2, Edc4, Uck1, Bahcc1, Trpc5, Masp2, Mip,
Me1, Fbxw4, Prxl2b, Kctd7, Rtca, Pdx1, Niban3, Adam2, Cbx8, Cops7a, Slc16a10, Nthl1, Nacc2, Zfp663, Decr2, Lamp1, Zfp91, Ctxnd1, Cox5a, Ulbp1, Or8b51, Aamp, Pheta1, Prdm2, Myh11,
Fscn3, Cntn1, Hipk4, Erap1, Adra2b, Sertad1, Ell3, Nfs1, Tmem229b, Actn2, Hoxc4, Dnai3, Polr1has, Or8s5, Suv39h2, Pdcd2l, Zxdc, Igl, Stard3, Rras2, Glud1, Dnah14, Cct7, Lypla2, Ppp1r9a,
Pdlim3, Vstm2b, Sult2a7, Or8k20, Cyb561d2, Mrpl12, Hpse, Sgcb, Abcd4, Gm10337, Specc1l, Pcid2, Zfp64, Cfap36, Zfp654, Cyp2j11, Sh3pxd2a, Pm20d1, Angptl7, Opalin, Efemp2, Smco3, Prpf40a, Cyp4f17, Or10ah1-ps1,
Rnf43, Myef2, Stmn2, Dph5, Uso1, Csrp3, Zfp760, Pknox2, Gm10778, Rassf4, Doc2b, Recql4, Ncoa4, Tgfbr3l, Ddx31, Ankrd69, Suds3, Serpinb9c, Dcun1d2, Ccl7, Aif1l, Rab2b, Elp5, Gjd3, Lrrc45,
Cpne1, Fut1, Mup11, Vmn1r86, Parp4, Cfap410, Hycc2, Slc4a3, Dtx2, Wdr77, Hoxa7, Ppm1a, Rlf, Ndufa10, Ptgr2, Il19, Spag8, Ubxn2a, Ctu1, Cep128, Tkfc, Rbm33, Epb41l1, Zfp664, Or10ad1,
Bicdl2, Rnps1, Or6c76b, Sprr2j-ps, Il1rapl2, Trim28, Bclaf3, Atp13a3, Npm1, Tuba4a, Or14c45, Mn1, Vipas39, Shank1, Il12b, Wdr49, Rtl9, Higd2a, Akt1, Apoe, Lrrc38, Apba2, 4930595D18Rik, Dock11, Marchf3,
Reg2, Sypl1, Igkj2, Stub1, Slamf1, Mapkapk3, Ciroz, Txndc2, Prps1, Or10g1b, Gpx6, Stab2, Mrto4, Csf1, Mtmr6, Ly6g6e, Kif9, Mak16, Dsn1, Arhgap33, Necap1, Lcn9, Gas6, Zfp985, Cenpa,
Ogfod2, Adgrb2, Fkbp14, Inip, Icosl, Rspo1, Ppp1r16a, Isg20, Pdia5, Pglyrp2, Sap30bp, Cyp11b2, 4921504E06Rik, Phip, Tiam1, Dlst, Ppil1, Tbx4, Cops7b, Fgfr1op2, Gm28044, Nudt16, Gm28053, Adgrf2, Nrf1,
Tpmt, Dusp8, Gpr137, Zc3h11a, Pex6, Dgka, Lce1e, Rad51ap2, Vasn, Mt3, Icam1, Polr1d, Supt5, Ptx3, Hyal2, Phactr3, Erich1, Rgmb, Tor3a, Uqcc6, Zfp800, Swi5, Lrrc63, Ccdc196, Cpa3,
Slitrk5, Kdm6b, B4galt4, E4f1, Nsmce2, G430049J08Rik, Tex13c3, Mia3, Galnt1, Mpped1, Jag2, Desi1, Chtf8, Usp49, Rgs17, Nlrp4b, Ing5, Aifm3, Hmgcl, Or6c216, Snrnp200, Vmn1r1, Rnf2, Ergic1, Supt6,
A630023A22Rik, Ufm1, Ctsq, Pkn1, Tfb1m, Fsd1l, Clic3, Bcl2a1a, Ccni, Pitrm1, Zfp850, Ces1b, Or5d35, Thap12, Syn2, Cracd, Xpnpep1, Med24, Riok3, Or4c12b, Iqsec1, Taf1, Filip1l, Dhx36, Mypn,
Or6c69c, Trbv13-3, Stk11ip, Tbx10, Pfdn5, Cryl1, Rock1, Cyp2r1, Myt1, Hoxb7, Rasa1, Otof, Slc29a2, Cyp46a1, Cand2, Snrnp35, Unc13b, Abcg3, Cmip, Ift22, Dlgap3, Treml6, Osgin2, Ccm2l, Fer1l5,
Ahcy, Taok2, Mex3b, Zcchc9, Ankrd33b, Acta1, Sfmbt2, Aplp2, Dhps, Rpl30, Uhrf2, Dars1, Zbtb48, Mospd1, Tmem218, Smbd1, Or6c217, Capn13, Ptpn9, Trdv2-1, Boc, Tmem128, Vstm2a, Qki, Tceal7,
Cyp39a1, Fat2, Mtap, Gcg, Trav7n-6, Or4k35, Pgm2, Ywhab, Wasl, Lin54, Vezf1, Lce1k, Mid1ip1, Ufd1, Hk1, Macroh2a2, Lilrb4b, Rab14, Exoc2, Cdc25b, Scd1, Ltk, Slc17a8, Acp6, Anxa3,
4921517D22Rik, Foxs1, Naglu, Nr2c2, Dmxl1, 2310022A10Rik, Crabp1, Kif19b, Gbp2b, Ston2, Msl1, Rxra, Zfp607a, Dynll2, Mroh4, 4933402J07Rik, Gja4, Wfs1, Lgals4, Nectin4, Eef1e1, Yipf1, Ca15, Egfl8, Setd2,
Rad51d, Mtx2, Ccdc70, Gpr37, Txndc17, Col5a1, Pin1, Sgcz, Slc16a4, Arid3a, Vmn2r65, Cox5b, Eva1c, Pelo, Elf2, Inhbb, Ppp1cc, Bud31, Or5m3, Chrna3, Vpreb1a, Or2ag17, Tg, Fbxl18, Ddx27,
Npr1, Ccdc192, Cdhr2, Ncaph2, Gm5800, Trav14n-3, Cyp4f40, Or8b40, Mrgprx2, Pcnp, Lyl1, Gprc5c, Tcf21, Or8b41, Plcxd2, Fam171b, Trav5-4, Rasal2, Krtap10-26, Fam72a, Rlim, Ptcra, Tmem178, Acap3, Tmprss6,
Calhm2, Ppp3r2, Csdc2, Cyp2b13, Fdxr, Zfp652, Zcchc18, Suv39h1, Trim29, Fbxo45, Letmd1, Ndufa8, Pms2, Smim45, Gldc, H2bc14, Tex2, Or4c105, Pou3f2, Dpy19l4, Tdrd9, Hs3st2, Lypd11, Acsm1, Derpc,
Cd52, Arhgef12, Acmsd, Dnajc13, Gm14137, Zfp638, As3mt, Ptgdr, Tmem181a, H1f8, Ugp2, Gm27021, Med14, Atp5pb, Pcp2, Gc, Gulo, Hgs, Tbcd, Sapcd2, Kcnj2, Tmem68, Vkorc1, Sqstm1, Haus5,
Arl14epl, Gm10643, Gtf2a1l, Rpl9, Usp38, Gse1, Sumf2, Bicdl1, Tmem171, Clip3, Fbxw27, Rbak, Grxcr2, Slc35b1, Lrrc78, Dohh, Syn1, Nol10, Fignl2, Shox2, Chd1, Cask, Pan2, Sord, Pla2g2c,
Ube3d, Spmip10, Rab11fip1, Or4d10b, Fgf9, Clba1, Srcin1, Yars1, Prrc2b, 9230112D13Rik, Sting1, Pias2, Abca4, Tent5b, Tmem150c, Ywhag, Ighv6-3, Ern2, Megf10, Zfp932, 4930518I15Rik, Mon2, Ackr4, Nsmce3, Mob3b,
Scn7a, Igsf9, Mgme1, Wrap73, Imp4, Pitx2, Tcf19, Spry4, Dyrk1b, Dbi, S1pr5, Sncg, Gm21905, Dcaf7, Hdac9, Gabarapl1, Slfn3, Ago2, Sack1b, Slc75a1, Spata7, Fos, Cxcl12, Tmem247, Rcsd1,
Glis2, Snx31, Asap3, Spsb3, Diaph1, Exog, Glrx5, Hmces, Snhg11, Gna15, Gm10521, Rbm10, Ky, Prdx1, Ighv3-6, Tspyl2, G430095P16Rik, Themis2, Mmp3, Dlx4, Crkl, Cttnbp2nl, Nccrp1, Mgat4f, Rhcg,
Or2d36, Rabif, Nom1, Tstd1, Lrrc51, Hltf, Insm1, Spop, Lep, Rangrf, Hsf1, Aadacl4fm4, Vezt, Krtap4-13, Bcl3, Zfp438, Tubgcp3, Lcor, Slc6a4, Tbca, Tmem44, Hddc2, Fgf12, Il13ra1, Prl4a1,
4930550C14Rik, Ppbp, C2cd4d, Cabp2, Lcorl, Tbc1d10b, Ppcs, Nanos2, Ciz1, Flrt2, Ephx2, Atg4c, Chd9, Sec24a, Phka2, Fbn1, Klf15, Fbrs, Ramp1, Slc10a7, Hus1, Fgf4, Ces2g, Ak8, Trim58,
Ino80, Cep295, Xxylt1, Ero1a, Jpt1, Or14a259, Mks1, Kcnmb3, Or4c52, Socs2, H2-T24, Ube2q1, Cebpz, Sftpb, Cacng7, Pex14, Or12j4, Zdhhc5, Oaf, Fam187a, Drc10, Cers5, Klf13, Dlg4, Ndel1,
Slc1a1, Uncx, Alms1, Gm9817, 4930564D02Rik, Ighv2-9, Eef2k, Dmp1, Arhgap39, H2-T22, Ctsh, Arhgap35, Pdlim7, Olfml1, Foxj1, Ptov1, Arx, Muc3a, Slc22a26, Ripk2, Hectd3, Nmnat2, Togaram2, Zbtb43, Ccdc187,
Bacc1, Duox2, 9330161L09Rik, Mfsd11, Krtcap2, Pdlim1, Odf2l, Numbl, Chd2, Sphk2, Tmem19, Mtch2, Ppp1r13b, Rap2b, Pkn2, Cdh18, Smpdl3b, Tsga10, Tpsb2, Or5an9, Sorcs3, Fmo2, Aatf, Snap91, R3hcc1,
Zpbp2, Slc1a3, Pnkp, Yjefn3, Borcs8, Rabggtb, Pign, Krtap10-29, Acsl1, Tor1a, Rimbp3, Hcrtr1, Urm1, Ppp1cb, Traj9, Usp27x, Gkn2, Garem2, Adam7, Rhof, Mdp1, Sdr16c5, Nicn1, Dnajc9, Or6c214,
Nudt21, Iqsec3, Krt9, Mmp17, Smg1, Dnah17, Nudt3, P3h3, Odad4, Mixl1, Tada1, Uty, Kcnv1, Gm94, Tigar, Dpy19l1, Ccdc179, Tmem260, Osbpl3, Ccdc188, Inpp4a, Cep57l1, Or2l13b, Ush1g, Ltb4r1,
Celf5, Fkbp9, Xpc, Atxn7l3b, Mapk7, Creg2, Bdh2, Rcor2, Slc7a6os, Rreb1, Cyp2t4, Phldb3, Ism1, Rnaseh2b, Tmem67, Rgs7, Ankle2, Rad54b, A1bg, Ccdc27, Or4g16, Oprd1, Lrp12, Mcur1, Dgki,
Nlrc4, Hpse2, Or11j4, Klri2, Patz1, Srsf10, Caskin1, Fam25a, Kifc2, Or11h4, Taar7e, Arhgap45, Scgb1b27, Mtus1, Antkmt, Pank4, B3gnt3, Zfp1, Gnl3, Ighv1-84, Arhgef40, Tmod3, Hc, Ugt1a10, Papolg,
Tpt1, Rbm3, Atp6v1g1, Rassf2, Gm128, Llgl2, Prkdc, Pax1, Edaradd, Slc6a21, Zbed6, Usp31, Rab11b, Coq3, Ms4a14, Ankrd49, Slc7a11, Eif5a, Tstd3, Gm8439, Vmn1r33, Tmeff2, Pdia6, Peli3, Cdk2,
Runx2, Gabrr2, Ift80, Nt5dc1, Sema6b, Mtco2, Hmx1, Rnf167, Gria2, Scpppq1, Vmn2r110, Pithd1, Baat, Actn4, Mtfr1l, Slc2a13, Tprkb, Cat, Tmem198b, Mmp21, Tdo2, Phlpp2, Prickle2, Rpl23a, Ift140,
Tgfbr2, Hoxd1, Prox2, C5ar1, Mcpt1, Hccs, Or1e1, Bcl2l2, Ubap1l, Anapc2, Bpifb3, Diaph3, Dpm3, Slc38a1, Myom1, Krtdap, Tnfsfm13, Grap2, Mtmr2, Dusp28, Gm42906, Stx5a, Ppef1, Or12d14-ps1, Map2k4,
Ten1, Slc35a1, Pus7, Amz2, Pcdhgc5, Mdfic, Pla2g15, Prrx1, Trim39, Adamts2, Bnip2, Rnf38, Rad1, Cldn34c4, Evc2, Mrpl10, Ccnb1ip1, Megf11, Pogz, Abhd14b, Fzd4, Nkx6-2, Acsbg2, Tram2, Neurl1b,
Cdkn2d, Kirrel2, Zswim6, Yars2, Scarf2, Slc25a21, Hyal6, Ica1l, Emid1, Sympk, Trim13, Trappc13, Ets1, Gusb, Ccl3, Six5, Eif4a3l1, Ldhd, Foxc2, Ccdc85a, Triqk, Rpl27a, Usp46, Ets2, Atp6v0a2,
Dennd4b, Dcp1a, Vps33b, Rnf146, Zfp804a, Dipk1a, Cfl2, Vmn2r67, Lpar5, Tec, Trim63, Sgsm3, Kif12, Slc13a4, Gtf2h2, Ogn, Lcn12, Acbd3, Aaas, Snx2, Ppm1j, Nat8f4, Mis12, Or10a3, Psen1,
Gm8369, Tesmin, Mtpn, Eif4g1, Dennd2d, Gm17087, Csnk2a2ip, Rpp40, Mto1, Crbn, Crhr2, Proc, Svs3a, Hapln3, Ndufb9, 2310034G01Rik, Fbxw21, Ints8, Ctla2b, Or2z2, Igkv2-112, Nln, Mustn1, Tbc1d1, Erich6,
Man2b1, Mfn1, Tcea1, Edrf1, Trav16n, Dnah10, Pou3f3, Mrpl48, Tbc1d21, Pxk, Prr35, Slf2, Naca, Gm9903, Lrrc3, Traj42, Chp2, Trappc3l, Vwa1, Alpk1, Cdh2, Inmt, Acox1, Zfp324, Gipc2,
Dld, Lars2, Trav13-4-dv7, Pla2g7, Ndufaf8, Htra2, Twnk, Trac, Vmn2r97, Eps15l1, Il1a, Gnptab, Abcd1, Myo5a, Trav7-1, Mon1b, Foxh1, Prkrip1, Lrrc8e, Ciapin1, Ankrd34c, Or2p2, Gm20547, Tmem177, Zfp687,
Kif1b, Trav7-5, Or4n4b, Plekhh3, Srpx2, Ppp2r1b, Lrp11, Incenp, Ttc1, Prdx4, Or5p50, Phkg2, Top2b, Or10ac1, Polr1b, Alkal1, Tbl2, Lyset, Barx1, Cacul1, Ror2, Rbm41, Agpat2, Gorasp1, Mrm1,
Chek1, Rbbp4, Qpct, Asic1, Mab21l3, Dgkk, Snapc1, Gnmt, Cracr2a, Klhdc10, Vangl2, Fcrl5, Arpc5l, Dph7, Usf1, Ptk7, Plp2, Clec1b, Lpin2, Gcm2, Lrrc30, Ccr5, Kcnk7, Rrm2b, Gal3st4,
Klrb1c, Apoc3, Slc22a3, Ckmt1, Lca5l, Rnf7, Lratd1, Fut2b, Or1n1b, Dhx34, Rai14, Dock8, Mrps23, Shisal2b, Or2d4, Manf, Nup62cl, Denr, Fgf22, Ncf4, St8sia5, Ermn, Msantd1, Fam117a, Mafk,
Amer2, Nasp, Ntn5, Dapp1, Plaur, Ankle1, Zfp57, Tango6, Nup210l, Axin2, Washc2, Mical2, Gstp2, Mmp9, Tmem129, Nxpe3, Cobll1, Xcr1, Eno4, Atp6v0a1, Myh1, Acsl6, Ighv14-1, Paxx, Pdcd2,
Bmal2, Capn7, Srd5a1, Cstdc1, Galk1, Alkbh4, Lactb, Calml4, Rbbp9, Cyp4f39, Ctnnal1, Mtfp1, Phyh, Sarnp, Adck1, Hpn, R3hdm1, Ubr7, Taf11, Adgrg4, Akap10, Akr1c12, Alg1, Nmbr, Rtn4ip1,
Rnaseh1, Colec11, Vwf, Gm14443, Exoc3l4, Capzb, Mms19, Inca1, Rem1, Rragb, Crebrf, Lin52, Tbc1d13, A230052G05Rik, Actrt3, Msx3, Gm42669, Gm20518, Chic1, Zfp81, Or10g9, Cyp17a1, Pml, Spock2, Trmo,
Mlf2, Kdm4b, Man1b1, Tuba1b, Itpka, Gm14403, Bloc1s6, Ropn1, Fibp, Pwwp2a, Crb3, Nr1d2, Sdf2l1, Efl1, Kir3dl1, Tas2r134, Gm5447, Sf3b2, Med15, Lysmd3, Pskh1, Cwc15, Olfm5, Tk2, Rnf26,
Cd300c, Cd59b, Krt17, Tsacc, Tubb1, Gm20379, Tomt, Gpatch1, Eif4ebp3, Gimd1, Pth2, Prima1, Ate1, Ffar2, Cadm1, Tnfsf13, Catip, Cmss1, Cyth3, Atp2c2, Tspan4, Nol4l, Ighv14-2, Ubqln3, Dusp26,
Or1j10, Treml2, Herpud2, Ifi27l2a, Pate13, Mllt1, Uimc1, Ttc33, Nudc, Tbl3, Ggcx, Bcorl1, Ypel1, Gm973, Nxf7, Ccdc149, Whr1, Neurl1a, Rnf20, Ggt5, Tnpo3, Svs4, Med17, Tulp2, Miga1,
Mettl21c, Cwc27, Spink5, Sprr2k, Dcaf17, Zfp706, Gart, Slc23a2, Pdia2, Pef1, Atp6v1b1, Tdh, Cldn24, Tcl1b5, Cabp5, Ifnar1, Gm15294, Urah, Chst5, Pigf, Pcdh10, Or1n1, Gys2, Cdh1, Mylip,
Or51a42, Trpv1, Calhm4, Sarm1, Srrm2, Galnt3, Rpp38, Enah, Rasl11b, Nmd3, Fhdc1, Lmo1, Stat5b, Enpp3, Pkhd1, Stxbp1, Gpx1, Extl2, Iqck, Cdh16, Pate9, Cnnm1, Spink8, Celf4, Tspyl4,
Fam81a, Gpr146, Spout1, Tigd3, Zfyve9, Zscan10, Bicc1, C3, Itfg2, Zfp267, Syngr1, Dpp4, Pomt1, Slain1, Nkx2-6, Gm21798, Palm, Gem, Nme3, Fbxo7, Sri, Pramel12, Gm21974, Gga1, Afap1l2,
Fgfbp1, H2bc18, Zfp94, Optn, Cd209f, Robo4, Or51h7, Mtfr1, Zc3hc1, Prrg2, Dhcr24, Aar2, Agk, Usp17lc, Ighv11-1, Cd209c, Efna1, Asxl3, Efcab10, Grik3, Vmn1r51, Sp100, Teddm2, Osbpl10, Pabpc2,
Creb3l1, Krtap12-22, Slc67a2, Tlcd3b, Cga, Fut8, Or5b107, Zranb3, Slc22a2, Abcb4, Cldn14, Resf1, Ccdc117, Gria1, Jmjd1c, Mppe1, Gm12258, Mdn1, Gsg1l, Trpv5, Kl, Tmem42, Cimip2c, Ambra1, Ccng2,
Gm10720, Snn, Zfp13, Exd2, Muc21, Csf3r, Kcna4, Mzt2, Xpo1, Mybpc1, Hoxb4, Zfp58, Reep2, Tmprss4, Ano2, Ntmt1, Mapk8ip2, Ckap2, Pdcd1lg2, Snx30, Defb43, Spg21, Farp2, Snapc3, Itpkc,
D830039M14Rik, Tbc1d17, Gm20695, Brd9, Amh, Prss52, Poln, Fstl1, Lfng, Btbd8, Acvrl1, Ptpn21, Tbl1xr1, Prkar2a, E030025P04Rik, Hddc3, Dock6, Defb7, Misfa, Deptor, Phf21a, Hikeshi, Ceacam14, Fndc9, Sack1c,
Slc25a23, Abhd6, Gm42543, Or2aj4, Eml1, Epha1, Pde10a, Gscdt, Gm11541, Sdr39u1, Kcnj8, Lbh, Ampd2, Ppil6, Zfp532, Zfp867, Vps9d1, Grxcr1, Il1rl2, Mapk8ip3, Eif2s2, Igkv3-10, Pde4c, Guf1, Gk5,
Snrpn, Slc16a11, Tpst2, Il27, Gtse1, Lrrc9, Rhot2, Gabrb3, Slc35d3, Khdc1b, Igfbp5, Pgk2, Atf3, Mns1, Enox2, Rspo4, Nabp1, Galt, Gm5468, Ube2d1, Zfp598, Tm4sf1, Mylk, Itgb8, Ccdc78,
Pcdh9, Meikin, Nkx3-1, Lcmt2, Scrn2, Lyar, Fank1, Rtn4r, Dusp29, Dkk2, Per3, Pdlim5, Chrnd, Plcd4, Pofut2, Gnas, Gtf3c4, Lhx9, Tmem59, Cldn7, Or4c124, Hspb8, Nfrkb, Ywhah, Prpf4,
Cimip5, Kcnk16, Chpt1, Zfp318, Shank2, Rnd1, Vmn1r61, Zc3h10, Zc3h11d, Magea10, Fndc1, Tbcel, Adcy3, Trappc2, Nol8, Orc6, Nek10, Trgv3, Wdr18, Chmp3, Cpvl, Adra1a, Prkar1b, Msantd4, Zdhhc15,
Pld3, Oasl2, Arfgef2, Atp6v1g3, Vkorc1l1, Nol11, Trat1, Pcgf2, Mas1, Ca13, Tubb2b, Myadml2, Ptpdc1, Xkrx, Or8d1, Meox2, Rtl5, Tmem203, Tcstv3, Erbb4, Hip1r, Bcar1, B3gat2, Slc22a20, Commd8,
Pip4p2, Gpbp1, Zbtb2, Dcdc2c, Tmem60, Trap1, Zbtb14, Fuca1, Add2, Teddm1a, Rhbg, Spata13, Dnah7c, Ddit3, Podxl2, Igkv1-131, Il33, Acad12, Zbtb35, Zfp84, Synj2bp, Rubcnl, Kcnmb2, Steap2, Gak,
H6pd, Ak3, Prdx6b, Arxes2, Gm8127, Ralb, Dppa3, Gpbp1l1, Wdr13, Raf1, Spryd4, B3galnt1, Pou2f1, Cyp4v3, Myo15b, Rps13, Or1ad6, Rsrp1, Nes, Sh2d2a, Or11i1, Fam149a, Usp17lb, Nek11, Mpped2,
Klk1, Mplkipl1, Gsr, Eef1d, Prdx5, Ostf1, Olah, 4930432M17Rik, Serpina1e, Fam13a, Dgkh, Dlx3, Ptf1a, Nos1ap, Tln1, Aprt, Il21r, Rnf26rt, Or11n2, Phtf1, Ak4, Dis3l2, Atcay, Cenpe, Ppp1r36,
Zmat2, Kcnn2, Elac2, Ighv1-34, Ppy, Ceacam2, Nalf2, Rhov, Atp11c, Tbc1d25, Unk, Speer4d, Dnase2b, Tle3, Eif2ak1, Prrg3, Tgif2, Trim30a, Fam90a1a, Klhdc1, Pkp4, Igdcc4, Cdh7, Ttc6, Gpr31,
Nt5el, Mnat1, Plcd1, Pth1r, Adamts18, Slc38a12, Ethe1, Rasgrf1, Rapgef3, Rnf185, Zp2, Mtx3, Kcnt2, Izumo1r, Rccd1, Gm10974, Hpca, Brca2, Liph, Col12a1, Lurap1l, Tbrg1, Tmem35b, Abcc10, Igkv3-5,
Rec114, Ankrd26, Tmtc4, Vti1a, Or12d12, Prkra, Papss2, Sema3a, Tsr2, Mst1r, Kbtbd13, Trbv26, Tgm3, Mmp24, Stradb, Ash1l, BC024139, Egfr, Gpld1, Gpr85, Ist1, Rps23rg1, Gphr, Ugt3a1, Chd1l,
Abcg1, Hnmt, Sclt1, Atp8b1, Skp2, Prdm4, Ipo13, Hoxd13, Jazf1, Amot, Sec11c, Kpna1, Duoxa1, Ubap2l, Trmt11, Igkv12-46, Fam167b, Gapdh, Sucnr1, Vax1, Nynrin, Or2w6, Cpsf4l, Uprt, Proz,
Yme1l1, Dcaf5, Hoxa5, Get3, Cops4, Mcemp1, AA986860, Mrpl20, Atxn7l2, Fbxo17, R3hdm2, Dkkl1, Msc, H2-Q7, Qtrt1, Tmem216, Tmem184b, Ak1, Rapgef5, Emg1, Cfdp1, Nt5m, Usp28, Spred2, Gca,
Ddx54, Mapk8ip1, Ptprr, Or10ag52, Tet2, Papola, Ephb2, Pld4, Jarid2, Sgcg, Lcp2, Smad5, Hspa12a, Pitx1, Pnpla3, Tfr2, Abl2, Trpt1, Pcsk5, Tm7sf3, Tfpi, Rab23, Zfp524, Acot13, Ms4a19,
Ankhd1, Ints13, Nudt9, Aadac, Ddx28, Ctnnbip1, Maco1, Zbtb45, Npnt, Pcbd1, Plau, Cdkal1, Atp6v1c1, Ggh, Trbv23, Guk1, Gm17555, Ubxn2b, Acad11, Fbxw18, Pcsk9, Ect2, Ostc, Arhgap10, Or52p1,
Pex13, Farp1, Csta2, Sirpb1a, Mmut, Ifi207, Larp7, Trav13-1, Cd2ap, Or51b6, Htr1f, Rbl1, Spink2, Traj21, Wdr36, Arl14, Trabd2b, Ighv8-6, Rprml, Elk3, Zfp689, Prss35, 4933424G06Rik, Or6aa1, Cdkn2b,
Emc4, Wdr17, Ifna13, Cldn4, Pde7b, Zswim2, Sgca, Lrig3, Pgap3, Hinfp, B230217C12Rik, Tpk1, Rbfox3, Emc2, Hsd17b12, Trrap, Trim11, Bcdin3d, 9530002B09Rik, Acsl3, Vmn1r218, Gpat3, Fyco1, Kcnh6, Ing4,
Gpt2, Ythdf3, Capza2, Ccdc106, Ifit3b, Ighv8-5, Rbm19, Htr1b, Tecr, Rabgef1, Slc31a2, Papln, Vdac1, Zfp169, Rnf128, Ptgfr, Cep89, Lce1f, Ubxn11, Ccdc134, Ppp1r14bl, Gm11115, Bcl2l15, Or56b35, Slc35b4,
Sva, Hdgf, Fzd5, Adamts9, Zfp148, Ivd, Rab12, Btbd9, Ano8, Sdsl, Cdkl3, Srrm4, Kdm3b, Sh3yl1, Cenpv, Zmat1, Eva1a, Chrna10, Gm17720, Kcnh2, Tcirg1, Recql, Nlrp1a, Rfng, Olfm4,
Mafb, Mettl9, Bcas3, Lta, Chmp7, Cryz, Nhlrc3, Pno1, Ctsa, Stpg3, Sntg2, Hrnr, Npas4, Col4a4, Kcnk18, Alas1, Gtf2ird1, Msra, Atg3, Fam171a2, Tdrd5, Nop56, Shcbp1l, Triml2, Pgm2l1,
Grhl2, Hnrnpab, 4933427D06Rik, Rest, C1ql4, Gm10721, Lmbrd2, Trbv30, Mtnd5, Ighv1-53, Sox18, Dguok, Aldh7a1, Dpysl3, Id3, Pcnx3, Ccdc81, Mospd2, Sel1l3, Sqor, Grep1, Acot12, Srm, Meis1, Wwox,
Usp15, Parm1, Mboat2, Cdc42ep2, Or1o2, Eps8l2, Lrrfip1, Crip2, Mad2l1, Krtap4-7, Trmt61a, Sec23ip, Myo6, Zdhhc4, Naip2, Jtb, C130032M10Rik, Myrf, Tmem82, Or12j2, Ado, Cd86, Mapk3, Fign, B4galt2,
Marveld2, Cdc16, Eral1, Pdgfd, Cdo1, Serpinb1c, Arhgap44, Zfyve16, Fkbp2, Ap4b1, Hsd17b10, Sugt1, Abca1, Septin9, Aoah, Mfge8, Zfp92, Kat2b, Atraid, Ms4a4a, Slc7a15, Nfe2l1, Taar6, Mettl28, Insl6,
Nfic, Abce1, Rpl35a, Pdzd2, Evl, Ulk4, Clec4f, Fbxw28, Ptgr1, Gramd4, Or10ak9, Capstert, Rfx6, Ndnf, Rbm43, Zfp53, Ccdc150, Mterf2, Zfp354b, Eif4a3, Ap1g1, Trmt2b, Fam187b, Ficd, Nf1,
Appbp2, Macroh2a1, Slc16a12, Arhgap42, Trpa1, Commd1, Btg1, Jcad, Tmem25, Pdp2, Unc45a, Hbb-y, Gm10775, Mroh3, Gstm7, Celf2, Or7a36, Armh1, Figla, Upf3b, Det1, Ca5b, Ube2v1, Chtop, Clec2e,
Gfra2, Tspan32, Fbxo2, S100a1, Neurod1, Septin14, Aldob, Mta2, Fyb1, Bhlhb9, Ajm1, Tssk2, Rpl5, Sema4f, Serpinb6d, Ankrd37, Cdh4, Akt1s1, C730034F03Rik, Isx, Scgb1a1, Ebag9, Epx, Snca, Rdh10,
Meiosin, Zfp607b, Klhdc9, Gfi1b, Ocln, Cxcl16, Rnf125, Parp2, Or51v8, Ldoc1, Dpf2, Trak2, Tfec, Zfand2b, Ttc39d, Bbs7, Itga4, Rasa4, Kansl1l, Mettl23, Tanc1, Rcbtb2, Slc27a5, Txndc12, Pcdhb1,
Zfpl1, Mtmr9, Otoa, Rfpl4, Dbx1, Slc6a14, Atmin, Zbtb34, Fastk, Adora2b, Tspan7, Igkv6-29, Msmo1, Cbx6, Dip2a, Colgalt2, Leo1, Rasip1, Tmem125, Ccp110, Smpd3, Fblim1, Or2y8, Igkv20-101-2, Gm14410,
Rcvrn, Fam90a1b, Ston1, Pax3, Bora, Cd8a, Mblac1, Eny2, Tspoap1, Rnf181, Gars1, Tmem271rt, Myl2, Fam170a, 6820408C15Rik, Rps8, Gapt, Msl2, Klhl28, Nfkbiz, Frem3, Mrps14, Hdac10, Pex3, BC029722,
Elmo3, Slc7a6, Rffl, Mtfmt, Kat14, Vps35l, Adgrg7, Ganc, Klhl38, Eif3f, Slc24a3, Pabpc4l, Nlrc3, Dusp9, Recql5, Sf1, H2-T25, Cxcr6, Scn11a, Malsu1, Gabrb2, Vmn1r175, Impa2, Traj45, Vps28,
Mapk1, Igtp, Fxyd2, Lrrtm1, Mcm2, Fbxo27, Mndal, Sgk1, Cp, Ppp1r36dn, Or4f15, Ccdc158, Fundc2b, Ccm2, Or52s6, Csnk1e, Or5p66, Spink4, Prpf19, Dnah3, Or52b4, Wipf2, Gtf2a2, Cldn9, Kdm8,
Yipf5, Tmigd1, Pms1, Napb, Nrxn2, Gprc5a, Upf2, Zfp65, Myc, Mga, Nlrp3, Srxn1, Traf5, Msmp, Coq2, Adam29, H2-DMb2, Gm15517, Kdm5c, Plbd2, Arsb, Zg16, Gm5464, Ankrd53, Mpzl1,
Ubqln1, Pnn, Or51f1e, Ankrd55, Fam24a, Gm10735, Tcf15, Zik1, Eef1b2, Eprs1, Pigx, Pkm, Gm2897, Eif2b2, Ctcf, Idi1, Hsp90b1, Psmc3, Kbtbd8, Gdf15, Vmn1r11, Dnajc28, Rbm46, Phf6, Zcchc17

Transcription factor: Spi1 (Spi-1 proto-oncogene)
